TUBB8 (Homo sapiens): relations recorded in curated interaction databases

TUBB8 interacts with AAR2 (BioGRID) [PMID 28515276]; ACTL6B (BioGRID) [PMID 33961781]; ADAD2 (BioGRID) [PMID 33961781]; ADAM7 (BioGRID) [PMID 33961781]; ADAMTS1 (BioGRID) [PMID 33961781]; ADAR (IntAct) [PMID 22810585]; ADARB1 (BioGRID) [PMID 32433965]; AGO2 (BioGRID) [PMID 33961781]; AHCYL1 (BioGRID) [PMID 35831314]; AIFM1 (BioGRID) [PMID 33961781]; AMIGO1 (BioGRID) [PMID 33961781]; ANG (IntAct) [PMID 28777577]; ANTXR1 (IntAct/BioGRID) [PMID 26186194, 28514442, 33961781]; APLNR (BioGRID) [PMID 33961781]; APOM (BioGRID) [PMID 33961781]; AQP3 (BioGRID) [PMID 33961781]; ARL2 (BioGRID) [PMID 33961781]; ARL4C (BioGRID) [PMID 33961781]; ARL4D (BioGRID) [PMID 33961781]; ARL5B (BioGRID) [PMID 33961781]; ARMC6 (BioGRID) [PMID 33961781]; ARSA (BioGRID) [PMID 33961781]; ARSG (IntAct/BioGRID) [PMID 28514442, 33961781]; ASB4 (BioGRID) [PMID 24337577, 33961781]; ATP1B1 (BioGRID) [PMID 33961781].
TUBB8 interacts with ATP1B3 (IntAct/BioGRID) [PMID 26186194, 28514442, 33961781]; ATXN3 (BioGRID) [PMID 30455355]; AURKC (BioGRID) [PMID 26186194]; AVIL (IntAct/BioGRID) [PMID 28514442, 33961781]; B3GNT2 (BioGRID) [PMID 26186194, 33961781]; B3GNT3 (BioGRID) [PMID 26186194, 33961781]; B4GALT2 (BioGRID) [PMID 33961781]; B4GALT3 (BioGRID) [PMID 33961781]; BAG1 (BioGRID) [PMID 34428256]; BAGE2 (BioGRID) [PMID 33961781]; BCAR1 (IntAct/BioGRID) [PMID 28007913, 33001583]; BICD1 (BioGRID) [PMID 28718761]; BLVRA (BioGRID) [PMID 33961781]; BRCA1 (BioGRID) [PMID 26831064]; BRINP2 (BioGRID) [PMID 33961781]; BSG (BioGRID) [PMID 33961781]; BTLA (BioGRID) [PMID 33961781]; BTNL2 (BioGRID) [PMID 33961781]; C1QA (BioGRID) [PMID 33961781]; C1QTNF9B (BioGRID) [PMID 33961781]; C1orf115 (BioGRID) [PMID 33961781]; C1orf54 (BioGRID) [PMID 33961781]; C2CD4A (BioGRID) [PMID 33961781]; C9orf163 (BioGRID) [PMID 33961781]; CA6 (BioGRID) [PMID 33961781].
TUBB8 interacts with CACNG8 (BioGRID) [PMID 33961781]; CAPN10 (BioGRID) [PMID 33961781]; CAPS (BioGRID) [PMID 33961781]; CAPSL (BioGRID) [PMID 33961781]; CCAR2 (IntAct/BioGRID) [PMID 26186194, 28514442, 33961781]; CCL16 (BioGRID) [PMID 33961781]; CCL18 (BioGRID) [PMID 33961781]; CCL3L1 (BioGRID) [PMID 33961781]; CCL3L3 (BioGRID) [PMID 33961781]; CCNF (BioGRID) [PMID 36114006]; CCNJL (BioGRID) [PMID 26186194]; CCT2 (BioGRID) [PMID 33961781]; CCT3 (BioGRID) [PMID 33961781]; CCT7 (BioGRID) [PMID 33961781]; CD3D (BioGRID) [PMID 33961781]; CD48 (BioGRID) [PMID 33961781]; CD70 (IntAct/BioGRID) [PMID 28514442, 33961781]; CD79A (IntAct/BioGRID) [PMID 28514442, 33961781]; CDC16 (IntAct/BioGRID) [PMID 28514442, 33961781]; CDC73 (BioGRID) [PMID 27462432]; CDH13 (IntAct/BioGRID) [PMID 28514442, 33961781]; CDHR4 (BioGRID) [PMID 33961781]; CDK13 (IntAct/BioGRID) [PMID 26186194, 28514442]; CELA3A (IntAct/BioGRID) [PMID 28514442, 33961781]; CENPJ (BioGRID) [PMID 33961781].
TUBB8 interacts with CER1 (BioGRID) [PMID 26186194]; CFB (BioGRID) [PMID 33961781]; CFTR (IntAct) [PMID 29924966]; CHMP4C (BioGRID) [PMID 31586073]; CHRM3 (IntAct/BioGRID) [PMID 28514442, 33961781]; CHRNB2 (BioGRID) [PMID 33961781]; CIB3 (BioGRID) [PMID 33961781]; CLEC2B (BioGRID) [PMID 33961781]; CLEC4C (BioGRID) [PMID 33961781]; CMA1 (BioGRID) [PMID 33961781]; CNTNAP3 (BioGRID) [PMID 33961781]; COL16A1 (BioGRID) [PMID 33961781]; COMMD5 (BioGRID) [PMID 33961781]; COP1 (BioGRID) [PMID 37689310]; COPS5 (BioGRID) [PMID 35831314]; CPQ (BioGRID) [PMID 33961781]; CRELD1 (BioGRID) [PMID 33961781]; CST11 (BioGRID) [PMID 33961781]; CST8 (BioGRID) [PMID 33961781]; CST9L (BioGRID) [PMID 33961781]; CTAG1A (BioGRID) [PMID 33961781]; CTAG1B (BioGRID) [PMID 33961781]; CTDSP1 (BioGRID) [PMID 26186194, 33961781]; CTDSP2 (BioGRID) [PMID 33961781]; CTSG (BioGRID) [PMID 33961781].
TUBB8 interacts with DCAF15 (BioGRID) [PMID 33961781]; DCAF4 (BioGRID) [PMID 33961781]; DCP2 (BioGRID) [PMID 26186194]; DCTN5 (BioGRID) [PMID 33961781]; DHDH (BioGRID) [PMID 33961781]; DHFR (BioGRID) [PMID 33961781]; DHFR2 (BioGRID) [PMID 33961781]; DHRS4L2 (BioGRID) [PMID 33961781]; DLK1 (BioGRID) [PMID 26186194, 33961781]; DLL3 (BioGRID) [PMID 33961781]; DNAJA2 (BioGRID) [PMID 33961781]; DNAJB11 (IntAct/BioGRID) [PMID 26186194, 28514442, 33961781]; DNAL4 (BioGRID) [PMID 33961781]; DOCK5 (BioGRID) [PMID 33961781]; DTWD2 (BioGRID) [PMID 26186194, 33961781]; EEF1AKMT2 (BioGRID) [PMID 33961781]; EEF1AKMT3 (BioGRID) [PMID 23349634]; EEF1D (IntAct/BioGRID) [PMID 28514442, 33961781]; EFNB3 (IntAct/BioGRID) [PMID 28514442, 33961781]; EFTUD2 (BioGRID) [PMID 28515276]; ELK1 (IntAct/BioGRID) [PMID 31980649]; ELSPBP1 (BioGRID) [PMID 33961781]; EML2 (BioGRID) [PMID 33961781]; EML6 (BioGRID) [PMID 33961781]; ENPP7 (BioGRID) [PMID 33961781].
TUBB8 interacts with EPHA7 (BioGRID) [PMID 33961781]; ERBB3 (IntAct/BioGRID) [PMID 26186194, 28514442]; ESR1 (IntAct/BioGRID) [PMID 31527615]; ETFB (BioGRID) [PMID 33961781]; FA2H (BioGRID) [PMID 33961781]; FAM174A (IntAct/BioGRID) [PMID 28514442, 33961781]; FAM234A (BioGRID) [PMID 33961781]; FAM43A (BioGRID) [PMID 33961781]; FAM83F (BioGRID) [PMID 33961781]; FBL (BioGRID) [PMID 26186194]; FBXW5 (BioGRID) [PMID 33961781]; FCGR3A (BioGRID) [PMID 33961781]; FCGR3B (IntAct/BioGRID) [PMID 26186194, 28514442, 33961781]; FCN3 (BioGRID) [PMID 33961781]; FMO5 (IntAct/BioGRID) [PMID 28514442, 33961781]; FOXD4 (BioGRID) [PMID 33961781]; FOXF2 (BioGRID) [PMID 33961781]; FOXRED2 (BioGRID) [PMID 33961781]; FPR1 (BioGRID) [PMID 33961781]; G3BP1 (BioGRID) [PMID 26777405]; GAN (BioGRID) [PMID 26460568]; GATD1 (IntAct/BioGRID) [PMID 28514442, 33961781]; GBA1 (BioGRID) [PMID 34644545]; GBA1LP (BioGRID) [PMID 33961781]; GCGR (BioGRID) [PMID 33961781].
TUBB8 interacts with GDF9 (IntAct/BioGRID) [PMID 28514442, 33961781]; GET4 (BioGRID) [PMID 33961781]; GFOD1 (BioGRID) [PMID 26186194, 33961781]; GLMP (IntAct/BioGRID) [PMID 28514442, 33961781]; GMFB (BioGRID) [PMID 33961781]; GML (BioGRID) [PMID 33961781]; GNAZ (BioGRID) [PMID 26186194]; GNB1 (BioGRID) [PMID 33961781]; GNB2 (BioGRID) [PMID 37689310]; GNG8 (BioGRID) [PMID 33961781]; GPIHBP1 (BioGRID) [PMID 33961781]; GPR45 (BioGRID) [PMID 33961781]; GPR55 (BioGRID) [PMID 33961781]; GTF2F1 (BioGRID) [PMID 35831314]; GTF3C2 (BioGRID) [PMID 33961781]; GZMH (BioGRID) [PMID 33961781]; H4C1 (BioGRID) [PMID 30804502]; H4C11 (BioGRID) [PMID 30804502]; H4C12 (BioGRID) [PMID 30804502]; H4C13 (BioGRID) [PMID 30804502]; H4C14 (BioGRID) [PMID 30804502]; H4C15 (BioGRID) [PMID 30804502]; H4C16 (BioGRID) [PMID 30804502]; H4C2 (BioGRID) [PMID 30804502]; H4C3 (BioGRID) [PMID 30804502].
TUBB8 interacts with H4C4 (BioGRID) [PMID 30804502]; H4C5 (BioGRID) [PMID 30804502]; H4C6 (BioGRID) [PMID 30804502]; H4C8 (BioGRID) [PMID 30804502]; H4C9 (BioGRID) [PMID 30804502]; HAVCR2 (BioGRID) [PMID 33961781]; HCFC2 (IntAct/BioGRID) [PMID 28514442, 33961781]; HCST (BioGRID) [PMID 33961781]; HDAC10 (BioGRID) [PMID 33961781]; HECTD1 (BioGRID) [PMID 29511261]; HEXIM1 (BioGRID) [PMID 29845934]; HINT2 (BioGRID) [PMID 33961781]; HLA-B (BioGRID) [PMID 33961781]; HLA-C (BioGRID) [PMID 33961781]; HLA-DPB1 (BioGRID) [PMID 33961781]; HLA-DRB1 (BioGRID) [PMID 33961781]; HLA-DRB3 (BioGRID) [PMID 33961781]; HPSE (BioGRID) [PMID 33961781]; HSPB8 (BioGRID) [PMID 33961781]; HUS1B (BioGRID) [PMID 33961781]; ICAM1 (IntAct/BioGRID) [PMID 28514442]; ICAM2 (BioGRID) [PMID 33961781]; IDS (BioGRID) [PMID 26186194, 33961781]; IFT56 (BioGRID) [PMID 33961781]; IGF2BP3 (BioGRID) [PMID 33961781].
TUBB8 interacts with IGH (BioGRID) [PMID 33961781]; IL12RB1 (IntAct/BioGRID) [PMID 26186194, 28514442, 33961781]; IL1R1 (IntAct/BioGRID) [PMID 28514442, 33961781]; IL27RA (BioGRID) [PMID 33961781]; IQCB1 (IntAct/BioGRID) [PMID 21565611]; IQCF1 (IntAct/BioGRID) [PMID 28514442]; IRF3 (BioGRID) [PMID 25609649]; ISLR (IntAct/BioGRID) [PMID 26186194, 28514442, 33961781]; ITGAD (BioGRID) [PMID 33961781]; ITIH3 (BioGRID) [PMID 33961781]; ITLN1 (BioGRID) [PMID 33961781]; KATNA1 (IntAct) [PMID 26929214]; KATNAL1 (IntAct) [PMID 26929214]; KATNAL2 (IntAct) [PMID 26929214]; KATNB1 (IntAct) [PMID 26929214]; KATNBL1 (IntAct) [PMID 26929214]; KIR2DS3 (BioGRID) [PMID 33961781]; KIR2DS5 (BioGRID) [PMID 33961781]; KLHL33 (BioGRID) [PMID 33961781]; KLK1 (BioGRID) [PMID 33961781]; KLK15 (BioGRID) [PMID 33961781]; KLK5 (IntAct/BioGRID) [PMID 26186194, 28514442, 33961781]; KLRC1 (BioGRID) [PMID 33961781]; KLRC2 (BioGRID) [PMID 33961781]; KLRD1 (BioGRID) [PMID 33961781].
TUBB8 interacts with KNG1 (BioGRID) [PMID 26186194, 33961781]; LARP7 (BioGRID) [PMID 29845934]; LGALS7 (IntAct/BioGRID) [PMID 28514442, 33961781]; LGALS7B (IntAct/BioGRID) [PMID 28514442, 33961781]; LINC02870 (BioGRID) [PMID 33961781]; LLCFC1 (BioGRID) [PMID 33961781]; LMNB2 (BioGRID) [PMID 33961781]; LOXL4 (BioGRID) [PMID 33961781]; LPAR4 (IntAct/BioGRID) [PMID 28514442]; LRIG1 (IntAct/BioGRID) [PMID 28514442, 33961781]; LRP1 (IntAct/BioGRID) [PMID 28514442, 33961781]; LRRC25 (BioGRID) [PMID 33961781]; LRRTM1 (IntAct/BioGRID) [PMID 28514442, 33961781]; LTA (BioGRID) [PMID 33961781]; LY6G5B (BioGRID) [PMID 33961781]; LY6G5C (BioGRID) [PMID 33961781]; LY86 (BioGRID) [PMID 33961781]; LYPD1 (IntAct/BioGRID) [PMID 28514442, 33961781]; LYPD6B (BioGRID) [PMID 33961781]; LYZL1 (BioGRID) [PMID 33961781]; LYZL6 (BioGRID) [PMID 33961781]; MADD (BioGRID) [PMID 33961781]; MAGEA8 (BioGRID) [PMID 33961781]; MAGED2 (BioGRID) [PMID 33961781]; MAGT1 (BioGRID) [PMID 33961781].
TUBB8 interacts with MAP2K3 (IntAct/BioGRID) [PMID 31980649]; MAP3K1 (IntAct) [PMID 14743216]; MAPK8IP1 (BioGRID) [PMID 33961781]; MAPT (IntAct) [PMID 35063084]; MELTF (BioGRID) [PMID 33961781]; MEPCE (BioGRID) [PMID 29845934]; MFAP4 (BioGRID) [PMID 33961781]; MFSD4A (BioGRID) [PMID 33961781]; MGARP (BioGRID) [PMID 33961781]; MINDY2 (BioGRID) [PMID 33961781]; MME (IntAct/BioGRID) [PMID 17342744]; MPP2 (BioGRID) [PMID 33961781]; MSMB (BioGRID) [PMID 33961781]; MYEOV (BioGRID) [PMID 33961781]; NAA30 (BioGRID) [PMID 33961781]; NAAA (IntAct/BioGRID) [PMID 26186194, 28514442, 33961781]; NCR3 (BioGRID) [PMID 33961781]; NIPBL (BioGRID) [PMID 31010829]; NME3 (BioGRID) [PMID 33961781]; NPTN (BioGRID) [PMID 33961781]; NSUN5P2 (BioGRID) [PMID 33961781]; NUDCD1 (IntAct) [PMID 29021621]; NUP210P1 (BioGRID) [PMID 33961781]; NXPH3 (BioGRID) [PMID 33961781]; OASL (IntAct/BioGRID) [PMID 30833792].
TUBB8 interacts with OPALIN (BioGRID) [PMID 33961781]; OPRL1 (BioGRID) [PMID 33961781]; P2RX2 (IntAct/BioGRID) [PMID 28514442, 33961781]; P2RY10 (BioGRID) [PMID 33961781]; PAEP (BioGRID) [PMID 33961781]; PAK1 (IntAct/BioGRID) [PMID 31980649]; PATE1 (BioGRID) [PMID 33961781]; PCDH20 (BioGRID) [PMID 33961781]; PCDHB3 (BioGRID) [PMID 33961781]; PEX14 (IntAct/BioGRID) [PMID 21525035]; PFDN5 (BioGRID) [PMID 33961781]; PHF12 (BioGRID) [PMID 26841866]; PHYHIP (BioGRID) [PMID 33961781]; PLEKHG7 (BioGRID) [PMID 33961781]; PODN (IntAct/BioGRID) [PMID 28514442]; POTEF (BioGRID) [PMID 33961781]; POU5F1 (BioGRID) [PMID 26687479]; PPIC (BioGRID) [PMID 33961781]; PPP1R15A (IntAct) [PMID 29109149]; PRG2 (BioGRID) [PMID 26186194, 33961781]; PRKAG1 (IntAct/BioGRID) [PMID 26186194, 28514442, 33961781]; PRKAR1B (BioGRID) [PMID 33961781]; PRKCE (IntAct/BioGRID) [PMID 31980649]; PRKN (BioGRID) [PMID 35256949]; PRKX (BioGRID) [PMID 33961781].
TUBB8 interacts with PRMT6 (BioGRID) [PMID 33961781]; PROZ (IntAct/BioGRID) [PMID 28514442, 33961781]; PRSS42P (BioGRID) [PMID 33961781]; PRTN3 (BioGRID) [PMID 33961781]; PSG1 (BioGRID) [PMID 26186194]; PTH2R (BioGRID) [PMID 33961781]; PVRIG (IntAct/BioGRID) [PMID 26186194, 28514442, 33961781]; RAB2B (BioGRID) [PMID 33961781]; RAB33A (BioGRID) [PMID 33961781]; RALBP1 (IntAct/BioGRID) [PMID 31980649]; RAMP2 (BioGRID) [PMID 33961781]; RAMP3 (BioGRID) [PMID 33961781]; RARRES2 (BioGRID) [PMID 33961781]; RCCD1 (BioGRID) [PMID 33961781]; REC8 (BioGRID) [PMID 33961781]; RNASE13 (BioGRID) [PMID 33961781]; RNF113A (BioGRID) [PMID 35819319]; RPS27 (IntAct/BioGRID) [PMID 28514442, 33961781]; RPTOR (BioGRID) [PMID 25940091]; SCGB2A2 (BioGRID) [PMID 33961781]; SDF2 (BioGRID) [PMID 33961781]; SENP3 (BioGRID) [PMID 33961781]; SEPTIN3 (BioGRID) [PMID 33961781]; SERPINC1 (BioGRID) [PMID 26186194, 33961781]; SHARPIN (BioGRID) [PMID 33961781].
TUBB8 interacts with SIAE (BioGRID) [PMID 33961781]; SIRT6 (IntAct/BioGRID) [PMID 28514442]; SLC15A3 (IntAct/BioGRID) [PMID 30833792]; SLC16A11 (IntAct) [PMID 28666119]; SLC22A9 (BioGRID) [PMID 33961781]; SLC2A8 (BioGRID) [PMID 33961781]; SLURP1 (BioGRID) [PMID 33961781]; SOHLH1 (BioGRID) [PMID 33961781]; SOX2 (IntAct/BioGRID) [PMID 23667531]; SPANXB1 (BioGRID) [PMID 33961781]; SPHK1 (BioGRID) [PMID 33961781]; SPO11 (BioGRID) [PMID 33961781]; STAG1 (BioGRID) [PMID 31010829]; STK16 (IntAct/BioGRID) [PMID 28514442, 33961781]; SULT1C4 (BioGRID) [PMID 33961781]; SV2A (BioGRID) [PMID 33961781]; TAF5L (IntAct/BioGRID) [PMID 26186194, 28514442, 33961781]; TBCD (BioGRID) [PMID 33961781]; TBL1Y (IntAct/BioGRID) [PMID 28514442, 33961781]; TCTN1 (IntAct/BioGRID) [PMID 28514442, 33961781]; TCTN3 (BioGRID) [PMID 33961781]; TEX101 (IntAct/BioGRID) [PMID 30097533]; TFCP2 (BioGRID) [PMID 31501420]; TFPT (BioGRID) [PMID 33961781]; THBS3 (IntAct/BioGRID) [PMID 26186194, 28514442, 33961781].
TUBB8 interacts with TIPARP (BioGRID) [PMID 35439318]; TKTL1 (IntAct/BioGRID) [PMID 28514442, 33961781]; TM2D3 (BioGRID) [PMID 33961781]; TMCO3 (IntAct/BioGRID) [PMID 28514442, 33961781]; TMEM25 (IntAct/BioGRID) [PMID 26186194, 28514442, 33961781]; TMPRSS5 (BioGRID) [PMID 33961781]; TNFSF13 (BioGRID) [PMID 33961781]; TNFSF14 (BioGRID) [PMID 33961781]; TOR1AIP2 (IntAct/BioGRID) [PMID 28514442, 33961781]; TP53 (BioGRID) [PMID 33961781]; TPSB2 (IntAct/BioGRID) [PMID 28514442, 33961781]; TRAK1 (BioGRID) [PMID 33961781]; TRAV20 (BioGRID) [PMID 33961781]; TRIM31 (BioGRID) [PMID 34650049]; TRIM67 (BioGRID) [PMID 36215168]; TRMT61A (BioGRID) [PMID 33961781]; TSHR (BioGRID) [PMID 33961781]; TSPYL6 (IntAct/BioGRID) [PMID 28514442, 33961781]; TTC5 (IntAct/BioGRID) [PMID 28514442, 33961781]; TUBA1B (BioGRID) [PMID 35271311]; TUBA1C (BioGRID) [PMID 22863883]; TUBB (IntAct/BioGRID) [PMID 28514442, 33961781]; TUBB2A (BioGRID) [PMID 22863883, 33961781]; TUBB2B (IntAct/BioGRID) [PMID 26186194, 28514442, 33961781]; TUBB4B (BioGRID) [PMID 33961781].
TUBB8 interacts with TUBB7P (BioGRID) [PMID 33961781]; UBASH3A (BioGRID) [PMID 31659016]; UBE2O (BioGRID) [PMID 36273042]; UBL4A (BioGRID) [PMID 23246001]; UPK2 (BioGRID) [PMID 33961781]; UPK3B (BioGRID) [PMID 33961781]; UPP1 (BioGRID) [PMID 33961781]; VASN (IntAct/BioGRID) [PMID 28514442, 33961781]; VCAM1 (BioGRID) [PMID 33961781]; VEGFD (BioGRID) [PMID 26186194, 33961781]; VWA2 (BioGRID) [PMID 33961781]; WBP2NL (BioGRID) [PMID 33961781]; WDR5B (BioGRID) [PMID 33961781]; WDR86 (BioGRID) [PMID 33961781]; WFDC11 (BioGRID) [PMID 33961781]; WNT7A (IntAct/BioGRID) [PMID 28514442, 33961781]; XCL1 (IntAct/BioGRID) [PMID 28514442, 33961781]; XPO1 (BioGRID) [PMID 26673895]; YAP1 (BioGRID) [PMID 31501420]; ZC2HC1B (BioGRID) [PMID 33961781]; ZHX1-C8orf76 (BioGRID) [PMID 33961781]; ZNF598 (BioGRID) [PMID 28685749]; ZNF747 (BioGRID) [PMID 33961781]; ZNG1A (IntAct/BioGRID) [PMID 26186194, 28514442, 33961781]; ZPBP2 (IntAct/BioGRID) [PMID 26186194, 28514442, 33961781].
TUBB8 interacts with ZRANB1 (BioGRID) [PMID 35944360].